Organism: Nakaseomyces glabratus CBS 138
Source: Gene Ontology annotations
Aspect: biological process
Evidence codes: IEA electronic annotation

Genes annotated directly (2):
- CAGL0F09075g: acts upstream of or within, IEA
- CAGL0H07667g: acts upstream of or within, IEA

GO term: negative regulation of adenylate cyclase-activating glucose-activated G protein-coupled receptor signaling pathway
Any process that stops, prevents, or reduces the frequency, rate or extent of the adenylate cyclase-activating glucose-activated G protein-coupled receptor signaling pathway.
Identifier: GO:0110034
Synonyms: negative regulation of adenylate cyclase-activating glucose-activated G-protein coupled receptor signaling pathway
Parent terms: is a negative regulation of adenylate cyclase-activating G protein-coupled receptor signaling pathway; is a regulation of adenylate cyclase-activating glucose-activated G protein-coupled receptor signaling pathway; is a negative regulation of glucose mediated signaling pathway
Regulates: negatively regulates adenylate cyclase-activating glucose-activated G protein-coupled receptor signaling pathway
